Organism: Homo sapiens
Source: DisGeNET, all sources
Class: Disease or Syndrome

Score below 0.1, mostly text-mined (12):
TNF, CSF2, CRP, CXCL10, KRT18, LAMC2, MYD88, BATF, IL22, TNFRSF12A, NOD2, IL23R

Disease: Intestinal Graft Versus Host Disease
UMLS: C1334228
